Relations of Homo sapiens RASAL2 in curated interaction databases, through Pathway Commons

RASAL2 interacts with AFDN (BioGRID) [PMID 34079125]; AGAP1 (IntAct/BioGRID) [PMID 27173435]; ANKRD34A (IntAct/BioGRID) [PMID 27173435]; ANKS1B (BioGRID) [PMID 33961781]; ARF6 (BioGRID) [PMID 34079125]; ARL13B (BioGRID) [PMID 35844135]; BAG2 (BioGRID) [PMID 33961781]; BIRC3 (BioGRID) [PMID 30948266]; C11orf52 (BioGRID) [PMID 34079125]; CAMSAP2 (IntAct/BioGRID) [PMID 27173435]; CAV1 (BioGRID) [PMID 34079125]; CBY1 (IntAct/BioGRID) [PMID 27173435]; CDC25B (IntAct/BioGRID) [PMID 27173435]; CDC25C (IntAct/BioGRID) [PMID 27173435]; CDC42 (BioGRID) [PMID 31871319]; CDK16 (IntAct/BioGRID) [PMID 27173435]; CDK5RAP2 (IntAct) [PMID 35709258]; CEP128 (IntAct/BioGRID) [PMID 26638075]; CFTR (IntAct) [PMID 36012204]; CGN (IntAct/BioGRID) [PMID 27173435]; CHUK (HPRD) [PMID 14743216]; CIT (BioGRID) [PMID 31586073]; CSNK1A1 (IntAct/BioGRID) [PMID 23455922, 28514442, 32707033, 33961781, 35271311]; CSNK1D (IntAct/BioGRID) [PMID 32707033]; CSNK1E (IntAct/BioGRID) [PMID 23455922, 26496610, 32707033].
RASAL2 interacts with CUL1 (HPRD) [PMID 14743216]; CXADR (BioGRID) [PMID 34079125]; DAB2IP (BioGRID) [PMID 33961781]; DCLK1 (IntAct/BioGRID) [PMID 27173435]; DENND1A (IntAct/BioGRID) [PMID 27173435]; DENND4C (IntAct/BioGRID) [PMID 27173435]; DIRAS3 (BioGRID) [PMID 34079125]; DNAJC5 (BioGRID) [PMID 33957083]; DPP4 (BioGRID) [PMID 34709727]; DYRK2 (IntAct) [PMID 32707033]; EBAG9 (BioGRID) [PMID 34079125]; EIF4E2 (IntAct/BioGRID) [PMID 27173435]; ENTPD5 (BioGRID) [PMID 35831314]; EPB41L4A (BioGRID) [PMID 34079125]; EPHA7 (IntAct/BioGRID) [PMID 35384245]; EZR (BioGRID) [PMID 34079125]; FAM110B (IntAct/BioGRID) [PMID 27173435]; FAM53C (IntAct/BioGRID) [PMID 27173435]; FBXW11 (HPRD) [PMID 14743216]; FGFR1 (IntAct/BioGRID) [PMID 35384245]; FLOT1 (BioGRID) [PMID 34079125]; GIGYF1 (IntAct/BioGRID) [PMID 27173435]; GIGYF2 (IntAct/BioGRID) [PMID 27173435]; GJA1 (BioGRID) [PMID 34079125]; GJD3 (BioGRID) [PMID 34079125].
RASAL2 interacts with GSK3A (BioGRID) [PMID 36779422]; GSK3B (BioGRID) [PMID 36779422]; HDAC4 (IntAct/BioGRID) [PMID 27173435]; HMGB1 (IntAct/BioGRID) [PMID 31694235]; HRAS (BioGRID) [PMID 30639242]; HSPA12B (BioGRID) [PMID 33957083]; HSPA1A (BioGRID) [PMID 33961781]; HSPA1B (BioGRID) [PMID 33961781]; HSPA2 (BioGRID) [PMID 33961781]; HSPA7 (BioGRID) [PMID 33961781]; IKBKB (HPRD) [PMID 14743216]; IKBKG (HPRD) [PMID 14743216]; INPP5E (IntAct/BioGRID) [PMID 27173435]; IQGAP2 (HPRD) [PMID 14743216]; KCNJ2 (IntAct) [PMID 32541000]; KCTD3 (IntAct/BioGRID) [PMID 27173435]; KIF13B (IntAct/BioGRID) [PMID 27173435]; KIF14 (BioGRID) [PMID 31586073]; KIF1C (IntAct/BioGRID) [PMID 27173435]; KPNA2 (HPRD) [PMID 14743216]; KRAS (BioGRID) [PMID 30639242, 34079125]; KSR1 (IntAct/BioGRID) [PMID 27173435]; LAMP1 (BioGRID) [PMID 34079125]; LAMTOR1 (BioGRID) [PMID 34079125]; LATS2 (BioGRID) [PMID 24255178].
RASAL2 interacts with LCK (BioGRID) [PMID 34079125]; LCP1 (BioGRID) [PMID 35831314]; LIMA1 (IntAct/BioGRID) [PMID 27173435]; LMAN1 (BioGRID) [PMID 34079125]; LPAR6 (HPRD) [PMID 14743216]; LPIN3 (IntAct/BioGRID) [PMID 27173435]; LRFN1 (IntAct/BioGRID) [PMID 27173435]; LRPPRC (HPRD) [PMID 14743216]; LYN (BioGRID) [PMID 34079125]; MAGI1 (IntAct/BioGRID) [PMID 27173435]; MAP3K21 (IntAct/BioGRID) [PMID 27173435]; MAPKAP1 (IntAct/BioGRID) [PMID 27173435]; MARCKS (BioGRID) [PMID 34079125]; MAST3 (IntAct/BioGRID) [PMID 27173435]; MCC (IntAct/BioGRID/HPRD) [PMID 14743216, 17353931, 32296183, 33961781]; MEOX2 (BioGRID) [PMID 32296183]; MIA2 (IntAct/BioGRID) [PMID 25416956]; MTIF2 (HPRD) [PMID 14743216]; MYC (BioGRID) [PMID 29467282]; MYO10 (BioGRID) [PMID 36861887]; NADK (IntAct/BioGRID) [PMID 27173435]; NF1 (IntAct/BioGRID) [PMID 27173435]; NFKB1 (HPRD) [PMID 14743216]; NFKB2 (HPRD) [PMID 14743216]; NFKBIB (IntAct/DIP/BioGRID/HPRD) [PMID 14743216, 33961781].
RASAL2 interacts with NR3C1 (BioGRID) [PMID 31182584]; NRAS (BioGRID) [PMID 30639242]; OCLN (BioGRID) [PMID 34079125]; PARD3 (BioGRID) [PMID 34079125]; PDCD2 (HPRD) [PMID 14743216]; PHLDB2 (IntAct/BioGRID) [PMID 27173435]; PKHD1 (BioGRID) [PMID 34079125]; PLEKHA7 (IntAct/BioGRID) [PMID 27173435]; POLR1B (HPRD) [PMID 14743216]; POLR1D (HPRD) [PMID 14743216]; POLR1E (HPRD) [PMID 14743216]; POLR1G (HPRD) [PMID 14743216]; POLR2H (HPRD) [PMID 14743216]; POLR2L (HPRD) [PMID 14743216]; PPM1H (IntAct/BioGRID) [PMID 27173435]; PRKACA (BioGRID) [PMID 33957083]; PRNP (BioGRID) [PMID 36543142]; RAB11A (BioGRID) [PMID 34079125]; RAB2A (BioGRID) [PMID 34079125]; RAB35 (BioGRID) [PMID 34079125]; RAB7A (BioGRID) [PMID 34432599]; RAB9A (BioGRID) [PMID 34079125]; RAC1 (BioGRID) [PMID 31871319]; RAC2 (BioGRID) [PMID 31871319]; RAC3 (BioGRID) [PMID 31871319].
RASAL2 interacts with RALGPS2 (IntAct/BioGRID) [PMID 27173435]; REL (HPRD) [PMID 14743216]; RELA (BioGRID/HPRD) [PMID 14743216, 35831314]; RHOA (BioGRID) [PMID 31871319]; RHOB (BioGRID) [PMID 31871319, 34079125]; RHOC (BioGRID) [PMID 31871319]; RHOD (BioGRID) [PMID 31871319]; RHOF (BioGRID) [PMID 31871319]; RHOG (BioGRID) [PMID 31871319]; RHOH (BioGRID) [PMID 31871319]; RHOJ (BioGRID) [PMID 31871319]; RHOQ (BioGRID) [PMID 31871319]; RHOU (BioGRID) [PMID 31871319]; RHOV (BioGRID) [PMID 31871319]; RND1 (BioGRID) [PMID 31871319]; RND2 (BioGRID) [PMID 31871319]; RND3 (BioGRID) [PMID 31871319]; RNF43 (BioGRID) [PMID 34702444]; RTKN (IntAct/BioGRID) [PMID 27173435]; SFN (IntAct/BioGRID) [PMID 36931259]; SH3KBP1 (BioGRID) [PMID 19531213]; SH3PXD2A (IntAct/BioGRID) [PMID 27173435]; SHC1 (IntAct/BioGRID) [PMID 28514442, 33961781]; SIPA1L1 (IntAct/BioGRID) [PMID 27173435]; SKP1 (HPRD) [PMID 14743216].
RASAL2 interacts with SNX27 (BioGRID) [PMID 34315543]; SRGAP2 (IntAct/BioGRID) [PMID 27173435]; SRSF12 (IntAct/BioGRID) [PMID 27173435]; STX6 (BioGRID) [PMID 34079125]; STX7 (BioGRID) [PMID 34079125]; SYDE1 (IntAct/BioGRID) [PMID 27173435]; SYNGAP1 (BioGRID) [PMID 33961781]; SYNJ1 (IntAct) [PMID 35914814]; TESK2 (IntAct/BioGRID) [PMID 27173435]; TIAM1 (IntAct/BioGRID) [PMID 27173435]; TMEM17 (IntAct/BioGRID) [PMID 26638075]; TRAF1 (IntAct/BioGRID) [PMID 25416956]; TRIM25 (BioGRID) [PMID 29117863]; TRIM37 (BioGRID) [PMID 32908313]; TRIM67 (BioGRID) [PMID 36215168]; UBC (BioGRID) [PMID 23314748]; USHBP1 (IntAct/BioGRID) [PMID 25416956]; USP21 (IntAct/BioGRID) [PMID 27173435]; VIRMA (BioGRID) [PMID 29507755]; YWHAB (IntAct/BioGRID) [PMID 24255178, 28514442, 33961781, 35271311, 36931259]; YWHAE (IntAct/BioGRID) [PMID 35271311, 36931259]; YWHAG (IntAct/BioGRID/HPRD) [PMID 15324660, 17353931, 28514442, 33961781, 35271311, 36931259]; YWHAH (IntAct/BioGRID) [PMID 28514442, 33961781, 35271311, 36931259]; YWHAQ (IntAct/BioGRID) [PMID 28514442, 33961781, 35271311, 36931259]; YWHAZ (IntAct/BioGRID) [PMID 28514442, 33961781, 36931259].
RASAL2 interacts with ZBTB21 (IntAct/BioGRID) [PMID 27173435]; ZFPL1 (BioGRID) [PMID 34079125]; ZNF638 (IntAct/BioGRID) [PMID 27173435].
RASAL2 is in a complex with CHUK (CORUM) [PMID 14743216]; CUL1 (CORUM) [PMID 14743216]; FBXW11 (CORUM) [PMID 14743216]; IKBKB (CORUM) [PMID 14743216]; IKBKG (CORUM) [PMID 14743216]; IQGAP2 (CORUM) [PMID 14743216]; KPNA2 (CORUM) [PMID 14743216]; LRPPRC (CORUM) [PMID 14743216]; MCC (CORUM) [PMID 14743216]; MTIF2 (CORUM) [PMID 14743216]; NFKB1 (CORUM) [PMID 14743216]; NFKB2 (CORUM) [PMID 14743216]; NFKBIB (CORUM) [PMID 14743216]; PDCD2 (CORUM) [PMID 14743216]; POLR1A (CORUM) [PMID 14743216]; POLR1B (CORUM) [PMID 14743216]; POLR1D (CORUM) [PMID 14743216]; POLR1E (CORUM) [PMID 14743216]; POLR1G (CORUM) [PMID 14743216]; POLR2H (CORUM) [PMID 14743216]; POLR2L (CORUM) [PMID 14743216]; REL (CORUM) [PMID 14743216]; RELA (CORUM) [PMID 14743216]; SKP1 (CORUM) [PMID 14743216].